melanocyte-stimulating hormone receptor activity
Rattus norvegicus, Gene Ontology annotations

Combining with melanocyte-stimulating hormone to initiate a change in cell activity.

Identifier: GO:0004980
Synonyms: melanocyte stimulating hormone receptor activity; melanophore-stimulating hormone receptor activity
Parent terms: is a melanocortin receptor activity
Aspect: molecular function
Evidence codes: IBA biological aspect of ancestor; IEA electronic annotation; ISO sequence orthology; ISS sequence or structural similarity

Genes annotated directly (4):
- Mc1r (melanocortin 1 receptor): enables, IEA; IBA; ISO
- Mc5r (melanocortin 5 receptor): enables, ISS; IEA; ISO
- Mc3r (melanocortin 3 receptor): enables, IBA; IEA; ISO
- Mc4r (melanocortin 4 receptor): enables, IBA; ISO
